Organism: Mus musculus
Source: miEAA, miRTarBase mature

microRNAs (8):
mmu-miR-337-3p mmu-miR-880-3p mmu-miR-1953 mmu-miR-712-5p mmu-miR-1967 mmu-miR-5113 mmu-miR-692 mmu-miR-378a-3p

microRNA set: Scfd2
